Disease: Okur-Chung Neurodevelopmental Syndrome
Species: Homo sapiens
Database: Rat Genome Database disease ontology annotations
Description: An autosomal dominant disorder characterized by delayed psychomotor development, intellectual disability with poor speech, behavioral abnormalities, cortical malformations in some patients, and variable dysmorphic facial features. (OMIM)
Identifier: DOID:9001345
Synonyms: CSNK2A1-RELATED CONDITION; CSNK2A1-RELATED NEURODEVELOPMENTAL SYNDROME; OCNDS
Parent terms: is a intellectual disability; is a syndrome; is a Neurodevelopmental Disorders; is a Psychomotor Disorders; is a speech disorder
Evidence codes: IAGP association of genotype and phenotype

Genes annotated directly (1):
- CSNK2A1 (casein kinase 2 alpha 1): IAGP from ClinVar; IAGP from OMIM; IAGP from ClinVar PMID:11574463; 1 more
